GO term: regulation of muscle cell differentiation
Species: Gallus gallus
Database: Gene Ontology annotations
Description: Any process that modulates the frequency, rate or extent of muscle cell differentiation.
Identifier: GO:0051147
Parent terms: is a regulation of cell differentiation
Regulates: regulates muscle cell differentiation
Child terms with annotated genes: negative regulation of muscle cell differentiation (24); positive regulation of muscle cell differentiation (31); regulation of smooth muscle cell differentiation (20); regulation of striated muscle cell differentiation (33)
Aspect: biological process
Evidence codes: IEA electronic annotation

Genes annotated directly: involved in, IEA (7):
SUPT6H, AKIRIN2, IGF2, MEGF10, MYOCD, CDK9, CAMK1

Further genes annotated to more specific terms (53):
MYF5, MAML1, ATP11A, NOTCH1, FRS2, NFATC1, SOX6, ID2, PTBP1, NKX2-5, BMP2, HDAC9, PROX1, CTH, MYLK, HEY1, EREG, RBPMS2, SHH, FZD7, MYF6, LMOD3, FBXO22, GPER1, WNT3A,
EXFABP, BMP10, SIRT1, FOXO4, BHLHA15, MEF2C, KIT, IGF1, NFATC3, NFATC2, BHLHE41, SOD2, PDCD4, DNMT1, MYOD1, PIEZO1, SIK1, WNT4, DLL1, OLFM2, CCN3, NOTCH2, RBM24, MDM2, BMP4,
A0A8V0ZUU8, MYOG, NOG
